Organism: Mus musculus
Source: miEAA, miRWalk GO mature

microRNAs (8):
- mmu-miR-15a-5p
- mmu-miR-17-5p
- mmu-miR-181a-5p
- mmu-miR-19b-3p
- mmu-miR-301b-3p
- mmu-miR-362-5p
- mmu-miR-758-3p
- mmu-miR-7b-5p

microRNA set: GO0019369 arachidonic acid metabolic process
